Structure: middle lateral line ganglion
Species: Danio rerio
Database: Alliance of Genome Resources curated wild-type expression
Description: The middle lateral line ganglion develops from a cranial ectodermal placode and contains sensory neurons that innervate the middle lateral line.
Identifier: ZFA:0001483
Synonyms: middle lateral line ganglia
Parent terms: is a lateral line ganglion; part of middle lateral line system
Aspect: zebrafish anatomy

Genes expressed here (4):
- neurod1 (neuronal differentiation 1): (Pharyngula:Prim-5, RNA in situ) PMID:17222818; (Pharyngula:Prim-15, RNA in situ) PMID:24040141
- neurog1 (neurogenin 1): (Pharyngula:Prim-5, RNA in situ) PMID:17222818
- cdh6 (cadherin 6): (Hatching:Long-pec, RNA in situ) PMID:17279575; (Pharyngula:Prim-15, RNA in situ) PMID:21584906; 2 more
- elavl3 (ELAV like RNA binding protein 3): (Hatching:Long-pec, immunohistochemistry) PMID:17279575; (Pharyngula:Prim-15, immunohistochemistry) PMID:17279575
